Organism: Homo sapiens
Source: Harmonizome dataset DisGeNET Gene-Disease Associations
Set type: disease
Association: gene-disease associations curated from genetic association studies
Measurement: genetic association by data aggregation from genome-wide association and other genetic association studies

Genes (14):
- IL6 (interleukin 6)
- IL18 (interleukin 18)
- IL1B (interleukin 1 beta)
- HLA-B (major histocompatibility complex, class I, B)
- CARD8 (caspase recruitment domain family member 8)
- IL23A (interleukin 23 subunit alpha)
- IL4R (interleukin 4 receptor)
- TNF (tumor necrosis factor)
- MPO (myeloperoxidase)
- NLRP12 (NLR family pyrin domain containing 12)
- IL4 (interleukin 4)
- SLC6A4 (solute carrier family 6 member 4)
- INSRR (insulin receptor related receptor)
- MEFV (MEFV innate immunity regulator, pyrin)

Gene list: Aphthous Stomatitis
A stomatitis characterized by the repeated formation of benign and non-contagious mouth ulcers. (Human Disease Ontology, DOID_9663)
Link: https://www.disgenet.org/browser/0/1/0/C0038363
